Transcription factor: ARID3C (AT-rich interaction domain 3C)
Species: Homo sapiens
Database: ChEA3, ARCHS4 co-expression library
Content: the 300 genes whose expression follows the factor's most closely across public RNA-seq samples

Co-expressed genes (300):
ZFP64P1, CNOT4P1, OR10G1P, OR2G2, THAP12P5, KRT8P21, DLGAP5P1, USP9YP26, PRY, CYP4A22, MAT1A, ITIH1, AGXT, CYP2E1, TRMT112P7, MYLKP1, UROC1, SLC22A7, F9, DPPA2P4, FTCD, CYP4A11, MTND4LP2, PON1, FETUB,
C8A, FMO3, PLG, F12, C3P1, DPYS, SERPINC1, IGHVII-30-1, C8B, GYS2, RPL7L1P8, SERPINA4, ADH6, SLC25A47, AFM, HAO1, HSD17B6, CYP2A6, CYP2D6, RARRES2P9, ITIH4, HRG, GCGR, TMPRSS6, PROC,
APOC4, MRPS33P4, ADH4, INHBC, MTND4P20, MASP2, AKR1C4, CT47A10, CT47A2, CT47A3, CT47A4, CT47A5, CT47A8, CT47A9, F13B, KLF18, OR10V2P, CYP8B1, ABCG8, HAO2, ENPP7P9, A1BG, C6, SUN5, CYP2C9,
SLC2A2, PRY2, F7, ADH1A, PGLYRP2, HPX, BAAT, KCNH5, KNOP1P3, ACTR3BP3, CYP2C8, ASS1P4, ASB9P1, HGFAC, CFHR2, SLCO1B1, OR13C5, BHMT, GLYATL1, CPB2, F11, OR10G2, AZGP1P1, CFHR1, AIMP1P2,
GLYAT, APOA5, APOF, SERPINF2, SETP1, F2, CCND2P1, PAH, CFHR3, IGHVIII-38-1, C9, IGFALS, SLC10A1, CPN2, OTC, SLC22A1, RTP3, ANG, ORM2, COPS5P1, RDH16, SLC25A14P1, TDO2, CCND3P1, PROZ,
ANGPTL3, ST13P16, GJB1, BHMT2, SLC38A3, ACOT12, CT47A11, SERPINA11, DIO1, CYP2C19, KNG1, VTN, HPN, MBL2, C4BPA, IGHV3-50, ARG1, ASGR1, APOH, CYP4F2, HABP2, PHKG1P4, FGL1, KLKB1, ALDH8A1,
AOX1, TRIM64FP, ALB, PRODH2, TFR2, ACSM2B, ACSM2A, SLC22A10, INTS6P1, C5, C8G, MED15P1, MST1, HPD, OR6C4, ASPG, HAAO, ABCG5, TAT, PLCH1, ACSM5, DAO, ADH1C, G6PC1, CYP1A2,
CYP2B6, GBP7, EHHADH, ABCB11, SERPINA10, DMGDH, TTC36, GCKR, SULT2A1, SRD5A2, ITIH3, HPR, CFHR5, SERPIND1, OR2Y1, ERICH5, HSD17B13, LECT2, EFNA5, APOC1, SLC27A5, SLC17A2, SARDH, GDF2, PON3,
TMEM82, NR1I2, LYPLA1P2, TRAJ50, APOC4-APOC2, TRIM60P15, SKIDA1, CYP7A1, CES5A, PIPOX, APCS, AMDHD1, LIX1, TTPA, AGXT2, SHMT1, ALDH4A1, UPB1, ABCC6, HMGCS2, MTND5P4, GLYCTK, GLS2, SLC30A10, RPS29P12,
HYAL1, RBP5, SLC28A1, DAP3P2, SERPINA6, MTND4LP13, EDAR, RGN, ABCB4, TMCC1P1, APOC3, ASGR2, KRT18P44, EPHX1, ALDH1L1, FGA, ALDH6A1, DEFB136, CFHR4, AADAC, SLC38A4, PCK1, KRT18P35, HP, CCNB1IP1P1,
CPN1, BTG3P1, MPPED2, OR10J3, CCDC116, ZNF287, SAA4, MTARC2, REEP6, EXOC3L4, CYP2C18, ORM1, GPT, ELOA3BP, CFH, CLDN14, AMBP, YRDCP3, PRTFDC1, HSD11B1, AZGP1, FMO5, MSX2P1, CYP2A7, AKR1D1,
C2, NAGS, GLI3, TMEM176A, SERPINA1, PNPT1P2, LINC00680, NADK2, CPSF4L, NDUFS5P5, ADH1B, ASPDH, IGKV2OR22-3, RIDA, SLC27A2, DCXR, OAF, LPA, PRELID3BP2, CBX5, SDS, ENTPD5, A1CF, KHK, DHTKD1
